Ebstein anomaly
Mus musculus, Rat Genome Database disease ontology annotations

A tricuspid valve disease that is a congenital heart defect in which the septal leaflet of the tricuspid valve is displaced towards the apex of the right ventricle of the heart.

Identifier: DOID:14289
Synonyms: Ebstein's Anomaly; Ebstein's anomaly of common atrioventricular valve; Ebstein's anomaly of right atrioventricular valve; Ebstein's anomaly of tricuspid valve; Ebstein's Malformation; Ebstein Malformation
Parent terms: is a tricuspid valve disease; is a congenital heart disease
Evidence codes: IAGP association of genotype and phenotype; ISO sequence orthology

Genes annotated directly (5):
- Bmpr1a (bone morphogenetic protein receptor, type 1A): IAGP from MouseDO
- Chd7 (chromodomain helicase DNA binding protein 7): ISO from ClinVar
- Cdk8 (cyclin dependent kinase 8): ISO from ClinVar PMID:25741868
- Fbxw4 (F-box and WD-40 domain protein 4): ISO from ClinVar PMID:25741868
- Nono (non-POU-domain-containing, octamer binding protein): ISO from ClinVar PMID:25741868
